Organism: Homo sapiens
Source: Enrichr library Tissue Protein Expression from Human Proteome Map
Set type: proteins with high abundance in a cell line or tissue by mass spectrometry
Resource: http://www.humanproteomemap.org/index.php

Genes (301):
CBY1, HEPHL1, DACT3, FGF7, DRC11, PRMT3, SMO, ARHGEF10, ITPKA, TM2D1, CFAP53, FAM111B, NPTX1, HBP1, CCDC17, TWIST2, PTPRR, HEPACAM, GASK1B, TANC2, OR52A1, KCNG3, KLHDC8B, FA2H, SLC38A11,
CEP70, WTIP, CENPN, AMER1, KLHDC9, PLA2G6, CA9, LOXL2, H4C7, SCNN1D, EFNA1, FBXL3, IL3RA, MAP3K9, TRPC5, ELFN1, FBXL16, DNAJC6, PCSK5, PGBD1, FUOM, DCAF8L2, RGL1, RGL4, OLFML2B,
LOC100288336, ONECUT1, BAHD1, R3HDML, CFHR4, NFE2L1, NOTCH3, ZNF296, ASGR2, RDH5, CWC25, CLMP, ZCCHC12, EPOR, FBXW5, FBXL20, ATP8A2, PRIM2, DCAF6, CDCA8, FABP9, CCT8L2, CGREF1, ADAMTS7, KRABD1,
KLHL26, ARHGAP33, LARGE1, HAUS1, CNTNAP1, S100A7A, CD40, DEFA4, KCNN4, ASIC3, PPP1R37, CHST5, TSGA13, IL17D, TESK1, CCNF, CCDC190, GFRA1, TSEN2, BHLHE41, PAX7, DOK4, CHST6, FZD5, NEU2,
TBC1D21, MTRR, PDE10A, EBF4, WNT6, VSX1, ADCK2, DNASE1L3, SEC14L3, FAM47B, HNF4G, ENPP5, SLC35F4, NFAT5, ADAMTS16, IL6R, SRRM4, ASTN1, ZNF350, GALR2, CCM2L, CAMTA2, GAL3ST1, OR7C2, SNAP47,
VSIG8, AJM1, ZNF648, RPP14, AMOTL2, LDAF1, USP38, NTN1, CENPL, MARCO, TBX2, CNTN5, COL11A2, CLEC2B, NPHP4, METTL4, RASAL2, CCN1, CTDSP2, CCKAR, FST, ERCC6L, NIPAL3, SYCP3, CDR2L,
DNAJC15, CRLF1, OR6X1, ABTB1, MYPOP, RAB34, JAG1, ADAMTS2, SPSB4, CHST7, THBD, STK32C, LMTK3, C2CD2, SRRM3, FGF19, HS6ST1, SLC66A1LP, TM4SF4, BTC, OR2M4, KLK7, LDLR, CYP2C18, LTA,
NSMF, LMX1A, ABCC9, OTOP2, KIF9, GLRA2, HEXIM2, CHRDL2, ZBTB10, GLT8D2, CFAP206, FBXO11, CA6, LY6S-AS1, CTU2, CHRDL1, BEND7, BBIP1, CNTFR, PJVK, ARID3C, ENOX2, FADS3, NOVA1, URGCP-MRPS24,
SOWAHA, PDZRN4, GABBR2, TRARG1, RBP3, DCBLD1, SLCO2B1, DCAF8L1, PDE1A, PKDREJ, MCF2, DQX1, ALS2, PRSS43P, AKAP14, OR2K2, SCARF2, CDC6, COX4I2, PDZRN3, SH3RF3, FLRT1, AHR, TNK1, FBLN7,
FANCG, MT3, ARHGEF19, CCDC160, ASF1B, GIMD1, LEPR, LRRC28, NLRP14, LOC441239, LILRB4, C11orf96, NDST4, OR52A5, IP6K1, LRRC27, HOXA9, DKK3, CYP2C8, VEGFA, FOXI1, FBXL2, CFAP65, DNAJB14, RFNG,
CHST8, LRRC72, PDE6C, CDK5R2, LCNL1, BEND6, TM4SF5, NR4A3, BTBD8, ARHGAP40, DGKI, ATP7B, LINC01599, S100A7, CCDC3, BAAT, TERB2, LFNG, BARHL1, FBXO33, C1QTNF7, WIPF3, RSPRY1, MEA1, CDK5R1,
SLIT3, CSN3, VPREB1, ZXDB, EHF, NTN3, GDAP1L1, MMP19, ANKRD55, AIFM3, UROC1, LY96, KLHDC10, GCGR, ASXL2, SCN2A, DLEU7, CST6, PDCL, ALAS1, ARHGAP23, ARHGEF26, ASGR1, SCN8A, GADL1,
TMEM168

Set: adult gallbladder
